Organism: Homo sapiens
Source: Enrichr library Virus-Host PPI P-HIPSTer 2020
Set type: human proteins that interact, or are predicted to interact, with a virus or viral protein
Resource: http://phipster.org/

Genes (52):
UBC UBD BAG3 CD8A SFN HSPA5 YWHAE TRIM21 BRCA1 EGFR PIK3R1 CTNNB1 NPM1 TERF2 FN1 ATM YWHAB ENO1 TARS1 LILRB1 ERBB2 EZR HLA-A YWHAH THBS1
SUMO2 FLNA SUMO1 YWHAZ STAT1 PSMB6 STAT3 LGALS1 GRK2 NFKB1 VCAM1 APP SRC B2M ERBB3 ITGA4 AP2A1 GRB2 SQSTM1 TERF1 CDK2 RELA YWHAG MSN IGSF8
ELAVL1 YWHAQ

Gene list: Norovirus Hu/GII.4/Berowra/NSW767L/2012/AU VP1
